Organism: Homo sapiens
Source: Enrichr library Rummagene transcription factors
Set type: gene sets mined from supplementary tables of open-access papers
Resource: https://rummagene.com/

Genes (59):
JUN, HSP90AA1, HSPA4, HSD17B4, MAP2K1, MAP3K4, INPP4A, LRRK2, KDM6A, KMT5A, JAK2, IKZF1, KRAS, IL10, LHCGR, KMT2C, LRRK1, MAP3K1, JAK3, LTK, MALT1, INHBA, HSD3B1, KLF6, LAMA2,
KDR, KMT2A, IRF2, MAP2K2, KMT2D, LZTR1, KEAP1, KIF5B, IGF2, KLHL6, HRAS, LRP1B, IFNGR1, MAP2K4, KMT2B, KNSTRN, IKBKE, IRF4, ICOSLG, IGF1R, JAK1, LATS1, LYN, KDM5C, HOXB13,
INHA, JMJD1C, IL7R, HSD3B2, IDH2, LATS2, IGF1, KIF1B, HSP90AA4P

Set: PMC10286347-12905 2023 2426 MOESM1 ESM.docx-0-HNF1A HNF1A
Study: PMC10286347
